Organism: Homo sapiens
Source: Probes & Drugs

Targets (15):
- ALDH1A1 (aldehyde dehydrogenase 1 family member A1): biochemical pActivity 4.9
- BCL2L1 (BCL2 like 1): biochemical pActivity 9.05
- BLM (BLM RecQ like helicase): biochemical pActivity 4.6
- FFP: biochemical pActivity 5.1
- GLA (galactosidase alpha): biochemical pActivity 4.57
- IMPA1 (inositol monophosphatase 1): biochemical pActivity 4.9
- KMT2A (lysine methyltransferase 2A): biochemical pActivity 4.97
- MAPT (microtubule associated protein tau): biochemical pActivity 5.15
- MEN1 (menin 1): biochemical pActivity 4.97
- RECQL (RecQ like helicase): biochemical pActivity 4.72
- RORC (RAR related orphan receptor C): biochemical pActivity 5.28
- SLCO1B1 (solute carrier organic anion transporter family member 1B1): cellular pActivity 4.73
- SLCO1B3 (solute carrier organic anion transporter family member 1B3): cellular pActivity 4.78
- SLCO2B1 (solute carrier organic anion transporter family member 2B1): cellular pActivity 4.5
- SMN1 (survival of motor neuron 1, telomeric): biochemical pActivity 5.4

Compound: Hoechst 33342
